# late infantile neuronal ceroid lipofuscinosis 6

Organism: Homo sapiens
Source: GenCC gene-disease validity submissions

Genes (1):
- CLN6 (CLN6 transmembrane ER protein): supportive (autosomal recessive, Orphanet) PMID:32412666 PMID:34684815

Identifier: MONDO:0979367
